sister chromatid cohesion
Drosophila melanogaster, Gene Ontology annotations

The cell cycle process in which the sister chromatids of a replicated chromosome become tethered to each other.

Identifier: GO:0007062
Synonyms: cohesion-mediated DNA tethering
Parent terms: is a cell cycle process; is a chromosome organization
Child terms with annotated genes: mitotic sister chromatid cohesion (14); establishment of sister chromatid cohesion (9); maintenance of sister chromatid cohesion (8); meiotic sister chromatid cohesion (16); centromeric sister chromatid cohesion (7)
Aspect: biological process
Evidence codes: IBA biological aspect of ancestor; IDA direct assay; IEA electronic annotation; IMP mutant phenotype; ISS sequence or structural similarity

Genes annotated directly (12):
- wapl (wings apart-like): involved in, IMP PMID:10747063
- pds5 (precocious dissociation of sisters 5): involved in, IMP PMID:16207752
- mei-S332 (meiotic from via Salaria 332): involved in, IDA PMID:7585942; IMP PMID:9869638
- RfC3 (Replication factor C subunit 3): involved in, ISS
- SA1 (Stromalin 1): involved in, IBA; IEA
- vtd (verthandi): involved in, IEA; IBA
- RfC4 (Replication factor C subunit 4): involved in, ISS
- SA2 (Stromalin 2): involved in, IBA; IEA
- SMC1 (Structural maintenance of chromosomes 1): involved in, IEA; IBA
- RfC38 (Replication factor C 38kD subunit): involved in, ISS
- sls (sallimus): involved in, IMP PMID:11062264
- ord (orientation disruptor): involved in, IMP PMID:8635478

Further genes annotated to more specific terms (24):
aust, Bub1, BubR1, c(2)M, CG11403, CG11788, CG32568, CG34001, dmt, eco, Incenp, Mau2, Mi-2, mts, Nipped-B, Pp2A-29B, Rbf, san, SMC3, solo, ssep, sunn, wdb, wrd
